Organism: Homo sapiens
Source: miEAA, GO Annotations indirect mature

microRNAs (53):
- hsa-miR-103a-3p
- hsa-miR-18b-5p
- hsa-miR-4457
- hsa-miR-1324
- hsa-miR-139-5p
- hsa-miR-7-5p
- hsa-miR-340-5p
- hsa-miR-3120-3p
- hsa-miR-642a-3p
- hsa-miR-548z
- hsa-miR-6835-3p
- hsa-miR-4325
- hsa-miR-31-3p
- hsa-miR-3136-5p
- hsa-miR-4682
- hsa-miR-548ac
- hsa-miR-4266
- hsa-miR-548bb-3p
- hsa-miR-4668-5p
- hsa-miR-302f
- hsa-miR-7158-3p
- hsa-miR-3611
- hsa-miR-3646
- hsa-miR-6888-5p
- hsa-miR-195-5p
- hsa-miR-4282
- hsa-miR-19b-3p
- hsa-miR-6080
- hsa-miR-6855-3p
- hsa-miR-142-5p
- hsa-miR-5590-3p
- hsa-miR-3148
- hsa-miR-4422
- hsa-miR-6857-3p
- hsa-miR-424-3p
- hsa-miR-6838-5p
- hsa-miR-4513
- hsa-miR-16-5p
- hsa-miR-4502
- hsa-miR-335-5p
- hsa-miR-548d-3p
- hsa-miR-424-5p
- hsa-miR-15a-5p
- hsa-miR-497-5p
- hsa-miR-4760-3p
- hsa-miR-18a-5p
- hsa-miR-15b-5p
- hsa-miR-199a-5p
- hsa-miR-6783-5p
- hsa-miR-548h-3p
- hsa-miR-642b-3p
- hsa-miR-4735-3p
- hsa-miR-4439

microRNA set: adenylate cyclase-activating adrenergic receptor signaling pathway involved in positive regulation of heart rate (GO:0086024)
